# protein export from nucleus

Organism: Dictyostelium discoideum
Source: Gene Ontology annotations
Aspect: biological process
Evidence codes: IBA biological aspect of ancestor; IEA electronic annotation; IMP mutant phenotype; ISS sequence or structural similarity

The directed movement of a protein from the nucleus into the cytoplasm.

Genes annotated directly (5):
- xpo6 (exportin 6): involved in, IEA; IBA
- xpo7 (RAN binding protein 16): acts upstream of or within, ISS | involved in, IBA
- xpo1 (chromosome region maintenance protein 1): acts upstream of or within, ISS | involved in, IEA
- xpo5 (armadillo-like helical domain-containing protein): acts upstream of or within, ISS | involved in, IEA
- calA (hypothetical protein): involved in, IMP (has end location cytoplasm; happens during mitotic cell cycle phase) PMID:23063531

Genes annotated directly: involved in, IBA (10):
- DDB_G0269502 (hypothetical protein)
- DDB_G0278271 (hypothetical protein)
- DDB_G0279039 (hypothetical protein)
- DDB_G0291838 (hypothetical protein)
- DDB_G0292886 (hypothetical protein)
- fray1 (FRAY subfamily protein kinase)
- fray2 (FRAY subfamily protein kinase)
- ranA (GTP-binding nuclear protein Ran)
- ranB (GTP-binding nuclear protein Ran)
- xpo4 (exportin 4)

Identifier: GO:0006611
Synonyms: protein export from cell nucleus; protein export out of nucleus; protein transport from nucleus to cytoplasm; protein-nucleus export
Parent terms: is a intracellular protein transport; is a nuclear export
